Organism: Mus musculus
Source: MSigDB 2026.2.Mm, Mammalian Phenotype Ontology

Members (25):
- Masp2 (MBL associated serine protease 2)
- Scgb1a1 (secretoglobin, family 1A, member 1)
- Cd55 (CD55 molecule, decay accelerating factor for complement)
- Jchain (immunoglobulin joining chain)
- Colec11 (collectin sub-family member 11)
- Masp1 (MBL associated serine protease 1)
- Cfd (complement factor D)
- Prkdc (protein kinase, DNA activated, catalytic polypeptide)
- C3 (complement component 3)
- C9 (complement component 9)
- Cfb (complement factor B)
- Cpb2 (carboxypeptidase B2)
- Cd59a (CD59a antigen)
- Cpn1 (carboxypeptidase N, polypeptide 1)
- C1qtnf6 (C1q and tumor necrosis factor related protein 6)
- Susd4 (sushi domain containing 4)
- Bsg (basigin)
- Cfhr1 (complement factor H-related 1)
- Cfp (complement factor properdin)
- Ighm (immunoglobulin heavy constant mu)
- Fcna (ficolin A)
- Tnip1 (TNFAIP3 interacting protein 1)
- Lyn (Lyn proto-oncogene, Src family tyrosine kinase)
- Cfh (complement component factor h)
- Cfi (complement component factor i)

Gene list: MP_ABNORMAL_COMPLEMENT_PATHWAY
impaired ability of the complement proteins to act sequentially to directly kill microbes, dispose of immune complexes, and regulate other immune processes
Exact source: MP:0002471
